# cortical cytoskeleton

Organism: Schizosaccharomyces pombe
Source: Gene Ontology annotations
Aspect: cellular component
Evidence codes: IBA biological aspect of ancestor; IDA direct assay

The portion of the cytoskeleton that lies just beneath the plasma membrane.

Genes annotated directly (4):
- acp1 (F-actin-capping protein alpha subunit): is active in, IBA
- arc5 (ARP2/3 actin-organizing complex subunit Arc5): is active in, IBA
- cam2 (myosin I light chain Cam2): is active in, IDA PMID:21693583
- myo2 (myosin II heavy chain myo2): is active in, IDA PMID:21693583

Further genes annotated to more specific terms (110):
sid2, twf1, pom1, stg1, tea2, mid1, ain1, rng8, app1, dam1, rlc1, spn1, acp2, bzz1, ppk30, myp2, pxl1, sec8, pan1, cdc4, paa1, ppk38, crn1, arc2, clc1,
spa2, syp1, cdc8, rng3, ppb1, dli1, cyk3, pom2, for3, par1, vrp1, rgf3, tea4, dhc1, dip1, wsp1, pil2, clp1, tip1, arp2, tea1, imp2, chc1, arc4, cdc3,
dlc1, cdc12, fic1, gef1, spn4, ent1, dic1, ppk29, adf1, rga7, nak1, rng9, klp5, arc3, rad24, arc1, rga2, shd1, act1, end3, lsb5, spn3, fim1, ede1, hob1,
lsb4, dma1, spn2, klp2, nod1, blt1, pck1, inp53, cdc15, mto1, shk1, bgs4, kin1, bbc1, ucp3, yap18, aip1, mal3, cdc42, pil1, hob3, myo52, gef2, klp6, arp3,
sle1, myo51, abp1, ase1, gmf1, myo1, rng2, ssm4, SPOM_SPBC19C2.10, end4

Identifier: GO:0030863
Parent terms: is a cytoskeleton; part of cell cortex
Child terms with annotated genes: cortical actin cytoskeleton (95); cortical microtubule cytoskeleton (15); eisosome filament (3)
